Gene set: PMC5577301-in-17-237-s002.xls-TOL Down signature-TOL Down-Regulated Signature Genes 48
Species: Homo sapiens
Database: Enrichr library Rummagene signatures
Study: PMC5577301
Set type: gene sets mined from supplementary tables of open-access papers
Resource: https://rummagene.com/

Labelled down (37):
PFKFB3 CAMP F2RL1 STXBP3 CR1 TUBB2A PRKAR2B PLSCR1 ADM MAPK14 ARL4A MMP9 ASAP1 CR1L HPR GADD45A HP CA4 MANSC1 GALNT14 ANXA3 PYGL CLK1 GPR84 CASP5
ARG1 CASP4 ACSL1 DUSP2 SLC26A8 RNF24 PICALM DYSF TAB3 TLR8 BEST1 PGS1
